Set: GOBP_METAPHASE_ANAPHASE_TRANSITION_OF_MEIOTIC_CELL_CYCLE
Species: Homo sapiens
Database: MSigDB 2026.2.Hs, GO biological process
Description: metaphase/anaphase transition of meiotic cell cycle
Exact source: GO:0044785

Members (6):
- CDC20 (cell division cycle 20)
- CHFR (checkpoint with forkhead and ring finger domains)
- MAPK15 (mitogen-activated protein kinase 15)
- MOS (MOS proto-oncogene, serine/threonine kinase)
- TTK (TTK protein kinase)
- ZWINT (ZW10 interacting kinetochore protein)
